regulation of cell communication by electrical coupling
Rattus norvegicus, Gene Ontology annotations

Any process that modulates the frequency, rate or extent of cell communication via electrical coupling. Cell communication via electrical coupling is the process that mediates signaling interactions between one cell and another cell by transfer of current between their adjacent cytoplasms via intercellular protein channels.

Identifier: GO:0010649
Parent terms: is a regulation of cell communication
Regulates: regulates cell communication by electrical coupling
Child terms with annotated genes: positive regulation of cell communication by electrical coupling (3); negative regulation of cell communication by electrical coupling (2); regulation of cell communication by electrical coupling involved in cardiac conduction (11)
Aspect: biological process
Evidence codes: IDA direct assay; ISO sequence orthology

Genes annotated directly (4):
- Camk2d (calcium/calmodulin-dependent protein kinase II delta): involved in, IDA (occurs in regular ventricular cardiac myocyte) PMID:12676813
- Casq2 (calsequestrin 2): involved in, ISO
- Gja1 (gap junction protein, alpha 1): involved in, IDA PMID:11557558
- Gja5 (gap junction protein, alpha 5): involved in, IDA PMID:11557558

Further genes annotated to more specific terms (13):
- Ank3 (ankyrin 3)
- Cabp1 (calcium binding protein 1)
- Calm1 (calmodulin 1)
- Calm2 (calmodulin 2)
- Calm3 (calmodulin 3)
- Cav1 (caveolin 1)
- Gjd3 (gap junction protein, delta 3)
- Hrc (histidine rich calcium binding protein)
- Irx3 (iroquois homeobox 3)
- Pde4d (phosphodiesterase 4D)
- Sri (sorcin)
- Tmem43 (transmembrane protein 43)
- Trdn (triadin)
